Organism: Homo sapiens
Source: Harmonizome dataset GeneSigDB Published Gene Signatures
Set type: PubMedID
Association: gene-PubMedID associations by PubMedID of publication reporting gene signature
Measurement: association by data aggregation

Genes (62):
- CBFA2T3 (CBFA2/RUNX1 partner transcriptional co-repressor 3)
- VGLL4 (vestigial like family member 4)
- PIM1 (Pim-1 proto-oncogene, serine/threonine kinase)
- C1QBP (complement C1q binding protein)
- HMG20A (high mobility group 20A)
- DSG2 (desmoglein 2)
- GNPDA1 (glucosamine-6-phosphate deaminase 1)
- CLIC5 (CLIC family member 5)
- CPNE2 (copine 2)
- PCLO (piccolo presynaptic cytomatrix protein)
- WBP1L (WW domain binding protein 1 like)
- TUSC3 (tumor suppressor candidate 3)
- CD44 (CD44 molecule (IN blood group))
- EPN2 (epsin 2)
- CALN1 (calneuron 1)
- ABHD3 (abhydrolase domain containing 3, phospholipase)
- FKBP1A (FKBP prolyl isomerase 1A)
- ARHGEF12 (Rho guanine nucleotide exchange factor 12)
- SH3GLB2 (SH3 domain containing GRB2 like, endophilin B2)
- DSC2 (desmocollin 2)
- SLC12A2 (solute carrier family 12 member 2)
- SNRNP27 (small nuclear ribonucleoprotein U4/U6.U5 subunit 27)
- NRN1 (neuritin 1)
- ENPP4 (ectonucleotide pyrophosphatase/phosphodiesterase 4)
- ARHGAP29 (Rho GTPase activating protein 29)
- TERF2 (telomeric repeat binding factor 2)
- ANO1 (anoctamin 1)
- MAPK13 (mitogen-activated protein kinase 13)
- PRKCB (protein kinase C beta)
- SFXN1 (sideroflexin 1)
- TRIM24 (tripartite motif containing 24)
- ABCG2 (ATP binding cassette subfamily G member 2 (JR blood group))
- TCFL5 (transcription factor like 5)
- MYOCD (myocardin)
- PTPRK (protein tyrosine phosphatase receptor type K)
- NOVA1 (NOVA alternative splicing regulator 1)
- PDLIM7 (PDZ and LIM domain 7)
- MDK (midkine)
- FYB1 (FYN binding protein 1)
- ARHGEF4 (Rho guanine nucleotide exchange factor 4)
- TMED6 (transmembrane p24 trafficking protein 6)
- PIK3C3 (phosphatidylinositol 3-kinase catalytic subunit type 3)
- RAG1 (recombination activating 1)
- DRAM1 (DNA damage regulated autophagy modulator 1)
- KCNN1 (potassium calcium-activated channel subfamily N member 1)
- FUCA1 (alpha-L-fucosidase 1)
- B4GALT6 (beta-1,4-galactosyltransferase 6)
- KASH5 (KASH domain containing 5)
- IQGAP2 (IQ motif containing GTPase activating protein 2)
- FBN2 (fibrillin 2)
- TNS1 (tensin 1)
- HAP1 (huntingtin associated protein 1)
- ZBTB34 (zinc finger and BTB domain containing 34)
- MIB1 (MIB E3 ubiquitin protein ligase 1)
- ZNF423 (zinc finger protein 423)
- BIRC7 (baculoviral IAP repeat containing 7)
- STMN1 (stathmin 1)
- TRNP1 (TMF1 regulated nuclear protein 1)
- IDI1 (isopentenyl-diphosphate delta isomerase 1)
- TXNRD1 (thioredoxin reductase 1)
- EPOR (erythropoietin receptor)
- DSC3 (desmocollin 3)

Set: 18410693-TableS8
Study: PMID:18410693
Link: http://genesigdb.org/genesigdb/signaturedetail.jsp?signatureId=18410693-TableS8
